Organism: Homo sapiens
Source: Human Phenotype Ontology gene annotations

Genes with this phenotype in their diseases (4):
- MARK2 (microtubule affinity regulating kinase 2): autosomal dominant intellectual developmental disorder 76 (OMIM:621285, 1/28)
- MYMX (myomixer, myoblast fusion factor): Carey-Fineman-Ziter syndrome 2 (OMIM:619941, 2/2)
- PIGQ (phosphatidylinositol glycan anchor biosynthesis class Q): developmental and epileptic encephalopathy, 77 (OMIM:618548, 1/1)
- PRR12 (proline rich 12): neuroocular syndrome 1 (OMIM:619539, 1/3)

Genes in whose patients this phenotype was looked for and not seen (1):
- RNU4-2 (RNA, U4 small nuclear 2): neurodevelopmental disorder with hypotonia, brain anomalies, distinctive facies, and absent language (OMIM:620851, 0/40)

Phenotype: Hooded upper eyelid
Upper eyelid partly covered by skin when eyes are open.
Identifier: HP:0030822
Parent terms: is a Hooded eyelid
